Organism: Homo sapiens
Source: Gene Ontology annotations
Aspect: biological process
Evidence codes: IDA direct assay

Genes annotated directly (1):
- APOH (apolipoprotein H): involved in, IDA PMID:7417307

Further genes annotated to more specific terms (21):
- ABHD5 (abhydrolase domain containing 5, lysophosphatidic acid acyltransferase)
- APOA4 (apolipoprotein A4)
- APOA5 (apolipoprotein A5)
- APOC2 (apolipoprotein C2)
- CNEP1R1 (CTD nuclear envelope phosphatase 1 regulatory subunit 1)
- CTDNEP1 (CTD nuclear envelope phosphatase 1)
- DAGLB (diacylglycerol lipase beta)
- DGAT2 (diacylglycerol O-acyltransferase 2)
- GPLD1 (glycosylphosphatidylinositol specific phospholipase D1)
- KAT5 (lysine acetyltransferase 5)
- LDLR (low density lipoprotein receptor)
- MFSD2A (MFSD2 lysolipid transporter A, lysophospholipid)
- MIR29B1 (microRNA 29b-1)
- NR1H2 (nuclear receptor subfamily 1 group H member 2)
- NR1H3 (nuclear receptor subfamily 1 group H member 3)
- PLIN5 (perilipin 5)
- PNPLA2 (patatin like domain 2, triacylglycerol lipase)
- PRKACA (protein kinase cAMP-activated catalytic subunit alpha)
- SCARB1 (scavenger receptor class B member 1)
- SLC27A1 (solute carrier family 27 member 1)
- SREBF1 (sterol regulatory element binding transcription factor 1)

GO term: positive regulation of triglyceride metabolic process
Any process that increases the frequency, rate or extent of the chemical reactions and pathways involving triglyceride, any triester of glycerol.
Identifier: GO:0090208
Parent terms: is a positive regulation of lipid metabolic process; is a regulation of triglyceride metabolic process
Regulates: positively regulates triglyceride metabolic process
Child terms with annotated genes: positive regulation of triglyceride biosynthetic process (14); positive regulation of triglyceride catabolic process (7)
